Gene set: venule
Species: Homo sapiens
Database: Harmonizome dataset TISSUES Text-mining Tissue Protein Expression Evidence Scores
Description: A small vein, especially one joining capillaries to larger veins. (BRENDA Tissue and Enzyme Source Ontology, BTO_0002626)
Set type: tissue
Association: protein-tissue associations from automated text-mining of biomedical literature
Measurement: association by text-mining

Genes (247):
SELP, SELL, ICAM1, SELE, ALB, SELPLG, VCAM1, MADCAM1, KNG1, ITGA4, TNF, ESAM, TAC1, VWF, ITGAM, NOS3, ACKR1, SOD2, CDH5, MPO, ITGB2, PCLAF, HECA, AQP1, ITGAL,
HBA1, HBA2, CXCL1, IL1B, F8, ACTRT1, VEGFA, CD44, EDN1, RASGRP2, CCL21, CALCA, EPHB4, CD4, FN1, TACR1, EDNRA, CAV1, C5AR1, GLUL, EFNB2, SERPINC1, F3, NPS, ADAMTS13,
GUCY2C, CXCL8, NPR1, AOC3, RICTOR, FUT7, ALPG, ALPL, CD36, ALPP, SCARB2, CCL2, CAT, PIH2, FGF2, ANXA1, SCARB1, PTAFR, THBD, FTL, ACE, ENG, TAC3, CD34, FTH1,
PLAT, PLCG2, TLR4, GLYCAM1, CCL3, ADGRG6, GOT1, CD68, ST3GAL4, DBNL, SDC1, GOT2, RRM1, DNM1, SERPING1, CCL13, EMCN, NPPA, OR10A4, CD79A, ELANE, ANGPT1, MME, CCR2, CXCR2,
LALBA, ICAM2, HMOX1, BLOC1S6, CRNN, PROCR, EHF, ANKRD42, FLT1, AQP3, ACVRL1, ST3GAL6, F11R, MBTPS1, CCR7, LAMB2, CD99L2, TBXAS1, SLC25A16, DYNLT1, INS, RDH11, MYLK, NPY, MAMDC4,
PNMA2, F2, CXCL2, AGER, LTB4R, FLT4, CD300LG, CCL27, GP6, PROC, DECR1, PLG, IGLV3-19, RPS19, PRKCQ, CRP, CLDN5, ADO, BTNL2, CR1, CCL19, CHST7, FPR1, SRC, HPSE,
PRTN3, SLC35C1, PDE9A, TPST2, CTTN, WRNIP1, CASP3, HRH1, RBMS1, ITGB8, TSPAN10, ITGB6, AVP, BDKRB1, CCL25, GLG1, MMUT, ITGA5, REN, ITGB7, EGFL6, CCL28, ITIH2, TPST1, DPP4,
ADA, VTA1, MMP9, KDR, IGLV2-14, MGAM, F2R, IL17RD, OSGEP, AGTR1, VEGFC, SDC3, IL1A, RASIP1, RDX, GPR17, IL6, PIK3CG, CXCL12, PIK3CD, SYK, NT5E, TXNDC17, NHERF4, ADRB2,
SEBOX, SH2B3, HSH2D, ITIH1, CTSG, PLAU, TGFB1, SERPINE1, PTPRC, AQP2, IL2, TAAR8, HAND2, EZR, CXCL13, PTGS2, VIP, FPR2, MSN, DLL4, RAC3, ITGB4, RASGRP1, AK3, RAC1,
MLEC, AKR1B1, F2RL3, TNFRSF21, CCL17, SULT2B1, CCR5, GLB1, FYB1, THBS1, FBXW2, ANXA8, F13A1, DNAH8, CADM1, CXCL10, GPC1, TAF8, SLC13A2, CD40LG, F2RL1, AIPL1
